# peroxisome proliferator activated receptor binding

Organism: Homo sapiens
Source: Gene Ontology annotations
Aspect: molecular function
Evidence codes: IBA biological aspect of ancestor; IDA direct assay; IEA electronic annotation; IPI physical interaction; ISS sequence or structural similarity

Binding to a peroxisome proliferator activated receptor, alpha, beta or gamma.

Genes annotated directly (10):
- ASXL1 (ASXL transcriptional regulator 1): enables, ISS; IBA
- ASXL2 (ASXL transcriptional regulator 2): enables, IDA PMID:21047783; IBA
- ASXL3 (ASXL transcriptional regulator 3): enables, IBA
- DUT (deoxyuridine triphosphatase): enables, IEA
- HMGA1 (high mobility group AT-hook 1): enables, IDA PMID:10428834
- MDM2 (MDM2 proto-oncogene): enables, IEA
- MED1 (mediator complex subunit 1): enables, IPI with PPARA PMID:9653119; IEA
- NR0B2 (nuclear receptor subfamily 0 group B member 2): enables, IEA
- PRMT2 (protein arginine methyltransferase 2): enables, IPI with PPARG PMID:12039952
- TACC1 (transforming acidic coiled-coil containing protein 1): enables, IDA PMID:20078863

Identifier: GO:0042975
Synonyms: PPAR binding
Parent terms: is a signaling receptor binding
